Organism: Rattus norvegicus
Source: Gene Ontology annotations
Aspect: molecular function
Evidence codes: IDA direct assay; IEA electronic annotation; IPI physical interaction; ISO sequence orthology

Genes annotated directly (5):
- Acvr1b (activin A receptor type 1B): enables, ISO
- Acvr2b (activin A receptor type 2B): enables, IDA PMID:12385827; IEA
- Acvr2a (activin A receptor type 2A): enables, IDA PMID:12385827; IEA; ISO
- Igsf1 (immunoglobulin superfamily, member 1): enables, ISO
- Inha: enables, IPI with Inhbb PMID:17636211; IPI with Inhba PMID:8994390

GO term: inhibin binding
Binding to an inhibin monomer, any of the polypeptides that combine to form activin and inhibin dimers.
Identifier: GO:0034711
Synonyms: inhibin monomer binding
Parent terms: is a protein binding
